# Glycogen storage disease due to glycogen debranching enzyme deficiency

Organism: Homo sapiens
Source: Orphanet rare diseases and associated genes

A rare inborn error of metabolism disease characterized by variable liver, skeletal muscle and cardiac involvement, usually presenting in early childhood.

Associated genes (1):
- AGL (amylo-alpha-1,6-glucosidase and 4-alpha-glucanotransferase): disease-causing germline mutation(s), PMID:10571954 PMID:17908927

Identifier: ORPHA:366
Parent terms: is a Glycogen storage disease with hypertrophic cardiomyopathy; is a Glycogen storage disease; is a Muscular glycogenosis; is a Rare metabolic liver disease
